# mRNA (adenine-N1-)-methyltransferase activity (GO:0061953)

Organism: Homo sapiens
Source: miEAA, GO Annotations indirect mature

microRNAs (38):
hsa-miR-4784, hsa-miR-4689, hsa-miR-548s, hsa-miR-19b-2-5p, hsa-miR-378a-5p, hsa-miR-6782-3p, hsa-miR-331-3p, hsa-miR-5691, hsa-miR-1224-5p, hsa-miR-588, hsa-miR-6885-3p, hsa-miR-371b-5p, hsa-miR-8055, hsa-miR-129-5p, hsa-miR-137-3p, hsa-miR-342-3p, hsa-miR-19a-5p, hsa-miR-6858-5p, hsa-miR-769-5p, hsa-miR-92a-3p, hsa-miR-373-5p, hsa-miR-6759-3p, hsa-miR-3150b-3p, hsa-miR-4781-3p, hsa-miR-616-5p,
hsa-miR-6805-3p, hsa-miR-3187-3p, hsa-miR-3915, hsa-miR-3663-5p, hsa-miR-16-5p, hsa-miR-6848-3p, hsa-miR-1304-5p, hsa-miR-372-5p, hsa-miR-19b-1-5p, hsa-miR-4435, hsa-miR-6131, hsa-miR-6843-3p, hsa-miR-4755-3p
